PTB domain binding
Drosophila melanogaster, Gene Ontology annotations

Binding to a phosphotyrosine-binding (PTB) Binding to a phosphotyrosine-bindin domain.

Identifier: GO:0051425
Synonyms: phosphotyrosine-interacting domain binding
Parent terms: is a protein domain specific binding
Aspect: molecular function
Evidence codes: IPI physical interaction

Genes annotated directly (1):
- Nak (Numb-associated kinase): enables, IPI with numb PMID:10747019
